Organism: Rattus norvegicus
Source: Gene Ontology annotations
Aspect: cellular component
Evidence codes: IEA electronic annotation; ISO sequence orthology; ISS sequence or structural similarity

Genes annotated directly (1):
- Linc00176 (long intergenic non-protein coding RNA 176): part of, IEA

Genes annotated directly: part of, IEA; ISO (20):
Dhx16, Eftud2, Lsm2, Lsm3, Lsm4, Lsm7, Magohb, Prpf3, Prpf31, Prpf38a, Prpf4, Prpf8, Sart1, Sf3a1, Sf3b1, Sf3b2, Sf3b3, Sf3b5, Snrpf, Zmat2

Genes annotated directly: part of, ISS; ISO (8):
- Bud13 (BUD13 spliceosome associated protein)
- Cwc27 (CWC27 spliceosome associated cyclophilin)
- Ik (IK cytokine)
- Prpf6 (pre-mRNA processing factor 6)
- Rbmx2 (RNA binding motif protein, X-linked 2)
- Smu1 (SMU1, DNA replication regulator and spliceosomal factor)
- Snu13 (small nuclear ribonucleoprotein 13)
- Wbp4 (WW domain binding protein 4)

Genes annotated directly: part of, ISO (20):
- Cwc22 (CWC22 spliceosome associated protein)
- Lsm5 (LSM5 homolog, U6 small nuclear RNA and mRNA degradation associated)
- Lsm8 (LSM8 homolog, U6 small nuclear RNA associated)
- Mfap1a (microfibrillar-associated protein 1A)
- Naa12 (N(alpha)-acetyltransferase 12, NatA catalytic subunit)
- Phf5a (PHD finger protein 5A)
- Rnf113a1 (ring finger protein 113A1)
- Sf3a3 (splicing factor 3a, subunit 3)
- Sf3b4 (splicing factor 3B subunit 4)
- Snrpa1 (small nuclear ribonucleoprotein polypeptide A')
- Snrpb2 (small nuclear ribonucleoprotein polypeptide B2)
- Snrpd1 (small nuclear ribonucleoprotein D1 polypeptide)
- Snrpd2 (small nuclear ribonucleoprotein D2 polypeptide)
- Snrpd3 (small nuclear ribonucleoprotein D3 polypeptide)
- Snrpe (small nuclear ribonucleoprotein polypeptide E)
- Snrpepl2 (small nuclear ribonucleoprotein polypeptide E like 2)
- Snrpg (small nuclear ribonucleoprotein polypeptide G)
- Snrpgl1 (small nuclear ribonucleoprotein polypeptide G like 1)
- Srrm2 (serine/arginine repetitive matrix 2)
- Txnl4a (thioredoxin-like 4A)

Genes annotated directly: part of, ISS; IEA; ISO (4):
- Sf3a2 (splicing factor 3A subunit 2)
- Snip1 (Smad nuclear interacting protein 1)
- Snrnp200 (small nuclear ribonucleoprotein U5 subunit 200)
- Snrpb (small nuclear ribonucleoprotein polypeptides B and B1)

GO term: U2-type precatalytic spliceosome
A spliceosomal complex that is formed by the recruitment of the preassembled U4/U6.U5 tri-snRNP to the prespliceosome. Although all 5 snRNPs are present, the precatalytic spliceosome is catalytically inactive. The precatalytic spliceosome includes many proteins in addition to those found in the U1, U2 and U4/U6.U5 snRNPs.
Identifier: GO:0071005
Synonyms: major precatalytic spliceosome
Parent terms: is a U2-type spliceosomal complex; is a precatalytic spliceosome
